# regulation of leukocyte proliferation (GO:0070663)

Organism: Homo sapiens
Source: miEAA, GO Annotations indirect mature

microRNAs (2):
hsa-miR-130b-3p, hsa-miR-19b-3p
